# positive regulation of macromolecule metabolic process (GO:0010604)

Organism: Caenorhabditis elegans
Source: WormEnrichr library Coexpression Predicted GO Biological Process 2018
Set type: genes predicted for the term from their co-expression with genes already linked to it

Genes (200):
aat-5, abts-3, acr-12, acy-1, acy-2, aex-3, amt-3, avr-14, B0198.3, bbs-8, bug-1, cab-1, cal-4, camt-1, ccb-1, cdka-1, cdkl-1, ceh-18, cfi-1, cha-1, che-12, che-2, che-3, cka-2, ckk-1,
ckr-2, clip-1, cmk-1, cpna-5, daf-19, daf-3, daf-37, daf-4, daf-5, dep-1, dgk-1, dkf-2, dlk-1, dop-1, dop-2, dop-3, dop-5, dyc-1, dyn-1, eat-4, egl-10, egl-19, egl-2, egl-21, egl-30,
egl-8, exc-5, exc-7, F10E7.9, F21D12.3, F54C9.7, flp-1, flp-9, frm-3, gar-1, gar-2, gar-3, gbb-1, gbb-2, gcy-22, gcy-32, gcy-8, glc-3, glr-1, glr-5, gnrr-4, gpa-7, gpcp-1, grk-2, gsa-1,
hda-4, hif-1, hlh-30, ida-1, inpp-1, ist-1, jac-1, jnk-1, jph-1, kcc-2, kcnl-2, kin-1, kin-2, kin-29, klu-1, lad-2, lgc-39, lgc-4, lgc-46, lgc-50, lgc-56, lgc-58, lim-4, lin-14, lin-2,
lin-59, lite-1, M03C11.1, madd-2, madd-4, mapk-15, marc-5, mdl-1, mec-1, mec-18, mec-4, mef-2, mgl-2, mgl-3, nca-2, ncx-4, nhr-6, nlg-1, nlp-14, npr-16, npr-18, npr-3, olrn-1, pac-1, pde-1,
pde-3, pde-4, pdfr-1, pkc-1, plc-1, plx-2, ptl-1, ptp-3, qui-1, rab-3, rbf-1, rga-6, rgs-1, rimb-1, rpm-1, sad-1, saeg-1, sbt-1, scd-2, sem-4, ser-3, slo-1, slo-2, sma-9, snn-1,
snt-4, sol-1, sulp-1, svh-5, syd-1, syg-1, tag-180, tax-6, tbc-16, tbc-18, tbc-8, tmc-1, tom-1, tpa-1, trk-1, trp-1, trp-2, twk-17, twk-43, tyra-3, ubc-17, unc-10, unc-103, unc-104, unc-13,
unc-14, unc-16, unc-17, unc-18, unc-2, unc-25, unc-26, unc-31, unc-36, unc-41, unc-43, unc-49, unc-53, unc-58, unc-7, unc-73, unc-77, unc-79, unc-80, unc-86, unc-9, vhp-1, zag-1, zfh-2, zfp-1
